Organism: Gallus gallus
Source: miRDB v6.0
Method: targets predicted by MirTarget, scored from 50 to 100; a score above 80 is most likely real

Predicted targets, score 80 to 90 (6):
LOC107054634, NABP1, NLRP1L, REPS1, TNFAIP8, UBAC2

Predicted targets, score 90 to 100 (2):
ATRN, TGM3

Transcript models since retired from RefSeq, score 80 or more (4):
- XM_015280614
- XM_004943525
- XM_015284094
- XM_015291780

microRNA: gga-miR-122-3p
